Pneumoconiosis
Homo sapiens, Harmonizome dataset DisGeNET Gene-Disease Associations

An interstitial lung disease that is caused by the inhalation of dust. (Human Disease Ontology, DOID_10316)

Link: https://www.disgenet.org/browser/0/1/0/C0032273
Set type: disease
Association: gene-disease associations curated from genetic association studies
Measurement: genetic association by data aggregation from genome-wide association and other genetic association studies

Genes (32):
- OVGP1 (oviductal glycoprotein 1)
- CCR5 (C-C motif chemokine receptor 5)
- CPM (carboxypeptidase M)
- CA1 (carbonic anhydrase 1)
- TICAM1 (TIR domain containing adaptor molecule 1)
- TMPRSS3 (transmembrane serine protease 3)
- SOD3 (superoxide dismutase 3)
- ACAN (aggrecan)
- TNF (tumor necrosis factor)
- H3-4 (H3.4 histone, cluster member)
- EFEMP1 (EGF-like fibulin extracellular matrix protein 1)
- CX3CR1 (C-X3-C motif chemokine receptor 1)
- CDH23 (cadherin related 23)
- GSTM1 (glutathione S-transferase mu 1)
- LAMB1 (laminin subunit beta 1)
- HLA-A (major histocompatibility complex, class I, A)
- NR2C2 (nuclear receptor subfamily 2 group C member 2)
- MMP3 (matrix metallopeptidase 3)
- TGFB1 (transforming growth factor beta 1)
- CA3 (carbonic anhydrase 3)
- GSTT1 (glutathione S-transferase theta 1)
- PTPRZ1 (protein tyrosine phosphatase receptor type Z1)
- IL18 (interleukin 18)
- ATR (ATR checkpoint kinase)
- PTGS2 (prostaglandin-endoperoxide synthase 2)
- MAP3K7 (mitogen-activated protein kinase kinase kinase 7)
- HS3ST6 (heparan sulfate-glucosamine 3-sulfotransferase 6)
- IL27RA (interleukin 27 receptor subunit alpha)
- IL4 (interleukin 4)
- ERBB2 (erb-b2 receptor tyrosine kinase 2)
- MDM4 (MDM4 regulator of p53)
- IL6 (interleukin 6)
